# corticoid layer of TuStr

Organism: Mus musculus (genes given as human orthologs)
Source: Harmonizome dataset Allen Brain Atlas Adult Mouse Brain Tissue Gene Expression Profiles
Set type: tissue
Association: gene-tissue associations by differential expression of gene across tissues
Measurement: gene expression by in situ hybridization

High expression (740):
PCDHGA7 NEU4 CLIP4 GNG7 SLC22A1 MMACHC FIS1 NUP93 ROBO1 CCM2 SMG5 SRPK1 WDPCP CHMP1B TOMM70 PTTG1IP PRM3 CACNA2D3 TMTC1 GPRIN3 BCR WNT2 SPATA13 SNX25 SLPI
SH3RF2 USP28 TET2 NR0B1 CCDC9B ARG2 OSBPL8 KIF6 ZBED3 GNB5 FBXO48 EFHC2 OTOF PIK3C2B RRAD SPATS1 HLTF NGEF ARL13B PCDHA6 WNK4 ABCB9 PPP2R2A LRRK2 IRAK3
PCP4 CYP3A7 KAZN STRN FAM227B PARD3 MRTO4 STX11 ZNRF2 PPP4R1 DGKI DYRK1A PPP1R2 GP9 CRYBG3 CHRM4 DOLPP1 DRD2 MEF2D ZSWIM6 LZTS3 KCNK2 DNMBP POLR3D PBLD
CKB PPP1R7 CDC42EP3 ROMO1 TBC1D30 ABLIM2 VLDLR GPR152 IFNAR1 KIAA0232 OXCT1 PRSS46P PDE7B TRERF1 CNFN SELPLG YBX1 UQCRC1 SYTL5 CDHR3 AZI2 HTR2A AP1S1 SPOP GUCY1A1
HTR5A SELE ADCY4 RPS6KA3 DHRS4 LRRTM3 EEFSEC ASIC4 RPS6KA5 SPRY2 RXRG RGS9 DRD1 PPP1R9A PATJ SUN2 IMMP2L PNPLA1 SERTAD4 PDE8B DNAJB11 RASD2 PHACTR1 GPR83 SPEG
EFHC1 HIRIP3 RASGRP2 NTS RBM18 LTBR CD19 CLHC1 TACR1 CBR3 MYT1L SLC41A1 ZC3H11D TBC1D8 TAF4 TRANK1 MTERF1 GSG1L BTG3 FILIP1 SERTAD2 GNAL NCOA1 MTA2 LINGO3
TMEM213 TRIP6 GPR6 CALR3 PRKAR2B ZNF770 MRPS33 DMRT1 GRIK5 GPR88 ADRA2C TOP1 DHX36 JCAD INF2 ANAPC13 VWA5A ECSIT GPR149 TRPS1 SH2D5 EGR4 TMEM88 RIC8B ELMOD1
CDK19 TMOD1 ADCY5 DPF1 FUCA2 XRCC2 ZNRF1 RARB CCDC187 TCTN3 IVNS1ABP OR5J2 NPHP1 CYRIA SYNGR4 DOCK3 SNIP1 GDNF B3GNT2 MAP2K1 ITGA5 CDO1 ATP6V1B1 GARIN1B GDF1
TSLIG1 ACY1 GK ACTL6B PRKCB FAT3 ARFGAP2 FLRT3 FBXL16 SCN4B CDCA8 ACTB DYRK1B ARHGAP10 EGLN2 PPP1CA RRAGD PITPNM2 ARGLU1 SMAD4 C3orf38 CHN1 PCDHGB3 ADORA2A OXSM
KDM5B NUP88 SPATA6 ATP5MF-PTCD1 CRY2 SLC22A3 HHIPL1 SMPD3 INTS7 MCHR1 CDK4 NETO1 CACNA1H KCNA5 ADAMTS9 PSMC3IP GLCCI1 SLC4A11 ZNF516 POU3F4 CNOT7 STRIP2 ADAD2 TAC1 ACTN1
MAPK1 UGT2B10 GPR26 DDX5 FCHO1 ANKRD60 CTSE ERLIN1 RGS7BP RBM26 NQO1 HNRNPC PLEKHA5 AIF1L AMD1 CHD4 REM2 GCNT3 BRAF SEMA5B TBC1D23 GPR155 NR2C2AP CCDC71L WFS1
ANK3 NAB2 MYO1B SERPINA9 TRIM50 CTU1 KCNIP2 SMYD5 SH2B2 RTP2 VRK2 SPATA2L CAVIN3 MEP1A RNPEPL1 IL5RA NANOS1 GMNN HOXD3 PICK1 SLC26A5 HTR1B GMEB2 TIFAB PENK
MYH4 BHLHA15 ATP2B2 ZSWIM9 KIF18A CA11 MN1 H1-3 MAGI2 CWC27 WNT8A BRWD3 NDUFAF4 TNS4 DLX3 NDUFAF7 IGHMBP2 CDK17 POLR2E MELK LMO1 SMYD3 PARP3 ASPHD2 MBNL2
YTHDC1 PKHD1 CALN1 FOXL1 ZNF827 TENM4 DGKH ACVR2B SLC2A13 PCDHB12 DGKB NOC2L ZNF613 KCNJ4 PSAPL1 RAD54L2 SYNDIG1L C19orf67 ACAP3 PPP1R26 TESC TCF15 TXNDC8 TIAM1 FNBP4
HABP2 LEMD2 CYLD CAMK2B ATP5MC1 NUAK1 APOL6 ERC2 ADAMTS13 DHX32 IL36R NRG2 RBM34 PAPOLB TTC29 CYP46A1 GNRH1 FHIP2B VPS37B DAB1 PDE10A ADGRB1 INO80 VWC2L PLEC
TNNI1 FYB1 KIFC1 PAPOLA NECAB2 YIPF6 INTS6L CCKAR PBK PEBP4 CRACDL FRAS1 RAB40B GPR142 CLDN6 ARFRP1 SPMIP3 IFRD2 ELAPOR1 DOT1L PDE6A RUNDC1 SLC6A14 RHEBL1 ITM2C
SPACA1 VGF GUCY2D DCBLD1 HOXC8 IPPK GMEB1 ALCAM COQ10B RHOH RAD21 KLHL2 OR2B11 SHB CD96 RIOX2 PHC3 PAPOLG NRARP COX15 ATP6V0D2 ATP2B1 HIP1R SMARCD3 HFM1
PLD3 PPP3CA HOXB1 PTPN5 MAN2A2 UVSSA PPP1R16B RGS20 MANEA CLVS1 FKBP15 PES1 CDH17 VWA2 GBP3 INSM1 CCRL2 TOMM20 ZNF507 CNGA1 BTRC ABHD2 GBP7 PADI4 ISL1
RNF126 INTS12 CCDC12 SCMH1 GNB2 LIME1 RANGAP1 HMG20B C4orf50 MRTFB LRRC1 PIWIL1 MAML3 GPBAR1 CLPS YAE1 SLC39A2 MEPE RAD52 DTX3 PPP2CA ADORA2B AURKB LLPH CPPED1
SON SNX20 SHANK2 BRMS1 SCN11A CETN2 RBFOX1 LENEP DHCR7 SAP30L FAM111A MTERF4 HAND1 URB1 RPS6KL1 EIF1AD VPS16 INTS10 PTGES DEUP1 CFAP96 EIF2B1 GPRASP3 F2 XXYLT1
IAPP DMRTB1 DHX40 LCK IWS1 ROR2 PMEL PLS1 BRINP1 BCCIP PER1 SRXN1 PIRT CCDC181 SMYD1 TCF7L1 TRA2A GABRD BCL9L PDE3A GKN2 SSH2 STIL CNOT6L GORASP1
SGCE SLC43A3 WSCD2 ITGB8 LPAR4 TIMM10B TNRC18 CNNM4 NRP2 MYF6 CHMP4C PDZD8 DHRS11 PCIF1 TACC3 ATP6V1D GK2 USH2A RAPGEF2 ZNF593 RGS8 SLC28A2 FBXW5 IRF5 ZFYVE1
BAG5 PELI1 JAK2 IL27 CPA2 FEM1A ARPP21 TEX46 PPP3R1 ITGAV KLF9 NSG1 AGFG2 TIMM13 GLCE LDLRAD3 RAMP1 TMEM143 OTUD6A GYPC GCNT1 GATA2 NFX1 WDHD1 SIGLEC10
UTRN CHTF8 RNASE4 TRRAP ADD2 NME3 EIF4A3 ZMYND8 HTR4 HSF2BP PIGA TTPA RNASEL OVOS2P CAP1 DGAT2 BBIP1 BCL11B PIK3R2 MRPL27 REEP6 ZNF502 DLX6 TRIM40 CDC50B
PLAC1 TEPSIN KCNJ2 CD2 MEIS2 EIF6 PPP1R3C CCDC59 CHST2 TSPAN7 ADAT1 SLC13A5 TSEN34 SLC4A3 CD5 HYAL3 CNEP1R1 CELF2 TMEM52 MGAT4A MDFIC FBXO8 MSTN YPEL2 PPTC7
MANBAL RSPH4A SUGT1 CHN2 GTF2H1 CHST15 HESX1 CFAP206 FASLG ZGPAT ANKMY2 NANP TICAM2 SLC25A26 MCRS1 TSLIG3B ZNF12 RNF145 SPRYD4 IFT56 E2F3 NAT10 AMPD3 SMIM3 XRCC1
PRR15L QPCT ZNF598 RARS2 RBCK1 ZDHHC13 CHCHD10 UBAP2 CEP63 KPRP SORBS1 DCAF17 TWF1 TTC36 TTYH1 RBP3 CD177 MICU1 ID4 KRT24 IL10RB AMBP CRTAM RUBCNL CEP295
DEPP1 CHUK SLX9 BRICD5 LPAR2 MTPAP SRD5A2 GRIN1 GRID1 TMA16 DTX3L IRF2BPL STAR PCMTD1 TSNAX SLC29A3 C16orf95 HSD3B7 PTF1A UHRF1 BAIAP2 FOXP3 PRKCE SHKBP1 CIZ1
LPL TRIB2 CD4 RGS18 PLP2 EIF4ENIF1 CYP11A1 MTCL1 TOMM6 B4GALNT2 PHLDA1 ACTR3 NPM2 ELMO1 TRMO FOXH1 KDM3A SYF2 ATP2B3 FANCE ZNF148 ACTL7A PIK3R4 SBSN PNRC1
FLRT1 MACROH2A2 STK11IP PLCB1 CCDC148 CNTNAP2 TDRD3 DHRS3 FASTKD5 NUP188 ARHGAP32 BCL2L12 SLC1A5 AIFM1 MEPCE

Low expression (807):
IQCJ, OR56A4, LYRM9, COL4A1, MOCS3, SPAG8, ACADL, PRDM5, ZMAT2, IFNK, XKR9, OR11H6, PALS1, LMNTD2, PRR9, ZIC4, USP53, CENPU, TBX22, NOL10, WDR41, FXYD5, CD83, PROX1, NCALD,
C1orf115, FZD2, DSTN, SCARB2, TERF2, UQCR11, CAPNS1, TUBD1, ADAMTS1, SERPINA3, MIPOL1, HOXD13, RPS10, GP2, NPDC1, ALDH7A1, WSB1, IFT81, INSIG1, PSTPIP1, BOLA1, CCDC42, FASN, LMO4, OR7A17,
SEPTIN2, PEA15, DTX1, ATE1, TRDMT1, UBQLN3, SLC2A8, EGFLAM, LAPTM4A, SERPINB12, AIFM3, CAST, NFIX, PEPD, MMP21, POLR2A, MAST1, IFTAP, GRIK1, KHDRBS2, FBXL8, KLHDC2, SPOPL, AIF1, LY6E,
RERE, SLC35E3, RIMKLB, SMCO1, TAFAZZIN, OAT, ANKRD13D, STEAP3, POP4, MSN, CACNA1G, GYG1, PROM2, ANLN, WNT9A, EPB41L4A, SCNM1, WDR77, CD63, COL8A1, KRT82, MYOF, BACH2, MMAA, ULBP1,
TFAM, NDUFC1, TMEM145, RPS8, CNRIP1, OR51S1, RPS26, SLC22A4, THEM4, NAP1L4, GPR179, FGF21, RABAC1, BOC, ACAD9, CLK3, SH2D3C, ALG2, ENKUR, CYP2C9, ZBTB33, PLA2G12A, IFI35, SSUH2, DNAJC6,
SMOC1, P4HB, ADPRH, CRBN, GGACT, DES, SARAF, SLC7A13, CLDN17, PKN3, ZBTB4, NAP1L3, MARCHF11, NPAS1, TTLL5, SCN7A, SLC7A5, PHLDB2, SKA1, AKAP13, ANO10, EPS15, STPG4, TAF1, SQLE,
NSUN6, TAF6L, ABHD8, CMTM2, YWHAQ, EPPIN, RAB3D, ITSN1, LMTK3, GABRQ, SHROOM4, TEAD1, CRLS1, SEC24D, PYGB, TDRD5, INSIG2, HK1, CRIM1, XRRA1, OR10W1, VIT, TSEN2, IQSEC1, KANSL3,
AGPAT4, PNMA3, AP2A2, C1orf21, FGF13, UBA2, SPNS2, SYNJ2, MGMT, ALAS2, SALL4, SMAD9, ARMH1, KIF1A, JAK1, CRKL, FZR1, GPSM3, CCDC82, CLK1, SLC5A6, SULT2B1, B3GNT1, RAB38, G6PC3,
TRPC4AP, MSX1, DYNC2H1, LGALS1, FCN1, UBE2N, ZEB2, CNN3, RLIM, SPTLC2, ODF2, TMEM258, GXYLT1, SELENON, BIRC6, LHX4, GNAS, COL19A1, NR2F1, SYT8, CCT8, EPHB3, SAT2, APOBEC4, FBXO41,
FOXA2, TTC38, ELAVL1, SCGB3A1, PGAP4, BPIFC, CD93, SLC35D1, ADAMTSL2, BCAT1, ZNF398, USP25, HNRNPUL2, ITIH3, PCDHGC4, STMN2, PDPN, CAT, PHF20, PSMB7, QNG1, PEX5L, PALMD, PREPL, CARD19,
BEST1, COBLL1, OLFM1, NCKIPSD, MTSS2, PCNA, RAB44, NPRL3, COL12A1, SCG3, OLR1, RNF6, GRIA4, TMPRSS11F, MAP2, SCML4, RWDD2A, LY75, CASP9, ARL1, JAG2, HTRA2, DDX31, DUSP13B, VAMP3,
ADGRG7, NCOA7, NARS1, KLHDC10, CYS1, ZBTB42, AP3B2, WDR1, RPS15A, CNDP1, PLCZ1, WIPF2, KNTC1, EIF3F, IPO5, MEAF6, CXCL6, AGXT2, CFDP1, LGI4, EHMT2, EID1, PRODH2, HSP90B1, FLNB,
RNF24, SOX17, RXYLT1, LRP8, SLC3A2, TPT1, TMEM160, TMEM150C, PRKAR2A, LHFPL6, HECTD2, BLOC1S6, WDFY3, PPM1A, PCBP4, HOXB2, DENND2B, MARCO, MIB2, MICALL1, PSME2, GABRA6, HSPD1, HINT3, TYW2,
LAMTOR2, TBC1D24, ZNF226, KNDC1, GHSR, C21orf91, APBA1, LMX1A, MSANTD1, ZNF778, NLRC5, DYNC1LI2, NALF1, MUSTN1, IRAK4, HDAC6, SLIT2, HES3, NOL4, CCDC138, UBE2J1, HYPK, PITHD1, MAP7D2, DECR2,
CD84, ODAD2, ATP6V1G2, EFNA5, TONSL, KCNC2, MROH9, ADAM18, PGM2L1, MAST4, C8orf58, FXYD7, ACSL5, SLC2A10, TMEM217, CD82, FAM161A, IQCK, ARFGEF3, TULP4, NFATC2IP, GRM2, KIF5A, UBL5, SEMA4G,
OTOS, PDE6C, COG7, PAQR6, GABRP, ANXA2, JAM3, SEPTIN9, RBBP4, CLDN19, PEX2, CMTM4, COL4A6, MCOLN1, PTDSS1, GABRG2, TCN2, CTTN, PEX11B, CASKIN1, CTBP1, LOC100507656, SIN3B, AKR7A2, ATP6AP2,
IL10RA, INTS11, CRACR2B, TMEM108, CXCL12, PPARG, BCAP31, LEPR, LSAMP, TMED3, HYOU1, CDH22, MAST2, LPXN, PRDX1, FLOT2, AADACL4, FRMD4A, RPL26, RUNDC3B, MPI, LAYN, LPP, CXorf65, FAM161B,
ABRA, IFT46, ARRB2, TERB2, GLB1, ZMAT4, CCN2, ZNHIT2, NPR2, RING1, IGFBP5, AMIGO1, MAVS, ADAMTS2, MPDZ, OPN1SW, SLC28A1, PFDN2, CIB4, CDS1, NMNAT1, RDH11, TSPAN3, TMT1A, ELP5,
TSPAN6, RHBDD1, INTU, SLC4A8, PLA1A, TMOD2, MAP2K2, CTRB2, PSMC1, PDCD2, FBXL17, ADIPOR2, CADM3, FRMPD1, PNLIPRP1, ELP2, ELP1, ATP8A2, SMOX, SNX14, PTPRC, RAB4B, TPCN1, YWHAH, ATP5MJ,
PODXL2, ADAM9, AHNAK, DOCK9, MYB, MRPS24, EYA4, BIN1, UBE4A, LXN, EEF2KMT, GJB6, KCTD21, GATAD1, FAM234A, GTPBP8, SLC35B1, CDC25B, TDP2, PTCRA, RPS17, CLPP, RESP18, MAGEH1, SCHIP1,
USP22, SGPL1, TBKBP1, OR9A2, RNF217, ATP6AP1, MAPK11, TRIM3, RAB20, SPSB1, TMEM242, CAPRIN1, SRP19, TAF9B, JADE3, AVL9, TRIM72, RIN3, ME1, UBR4, ERAP1, CNGB3, MARCHF7, TMEM72, NECTIN1,
OLIG2, KLHL34, CBLN1, AKAP7, AUH, PPM1M, VSIG10, PLXNA1, XBP1, IHO1, CEP170B, LTBP4, SYT13, PHYKPL, PMVK, HOXD8, KLRB1, PARP4, EMB, RPS27A, CD200, NDUFA7, STARD4, SDCBP, STAM,
PKD2L1, ITGA8, MECP2, DTWD1, TUBB2A, ATP6V1A, ADGRV1, SLC8A1, GLRB, ACOX1, ITGA6, COLGALT1, RGSL1, SNX32, PTPRK, CDHR4, NUBP2, MED19, CDC7, LTN1, SNAPC3, MRPL43, TBX3, IRX4, NRSN1,
TSC22D3, EBF2, KDM2B, TSPAN14, HOXC4, ZBTB41, ACTR10, FGD5, RSPH3, SYNJ1, FGF16, C1QB, ITCH, SYBU, IFT70B, TRMU, LILRB3, SMAD7, NUDT7, APMAP, ROGDI, OR2V2, C16orf90, SLC22A6, CPEB2,
WFDC1, SLC1A6, SPARCL1, HEATR5A, CDH2, FILIP1L, ETS1, CNR2, TTLL9, LMTK1, GRM8, HIGD2A, LYZL1, FXR2, PREP, BLTP3A, DDX25, IGSF23, CLPB, ATAD2B, RPL37A, IGSF10, ALDH4A1, PSTK, POLR3B,
PAK1IP1, CLDN1, GGA3, WNT6, MINAR1, ADAM17, MSH2, CARS1, OAZ1, OGG1, DRC2, MYO1E, NFE2L1, TRIOBP, CCDC90B, PNKD, JRKL, SMCO2, DCUN1D5, ALDH2, CSF1, FAM170B, ING3, CYTH3, RHOJ,
TTC4, AKTIP, SLC25A36, DENND5B, CTPS1, CLDND1, ISM1, AGRP, CNMD, CAMK1, ARID5B, NR2E3, ZDHHC21, FAIM2, RIMOC1, TNFAIP8, PDE6B, MAP10, GBF1, TUBA3E, DSP, AQP11, POLI, RDH16, SCN8A,
DSCC1, PAX7, BACE1, ELAVL3, ZSCAN26, HJURP, TNFAIP2, HSPA5, RRAGA, ARHGAP44, EPB41L1, KLHDC3, KIF5B, DDX3X, CEACAM1, SPTLC3, RPGRIP1, NINL, SETD5, RAB11A, TUBAL3, PIP5K1B, ATAD3A, PRKAA1, LIMK1,
SEPTIN3, OR4B1, DIP2A, TGFB1, SPAG5, TRPV1, USP34, USP35, MAP4K4, GRPEL2, CCDC136, CDC6, MARCHF8, MCAT, DKK3, GSAP, FEZ1, NME2, STK25, NUDT14, KCNC4, FOXC1, TFRC, TTC12, PSMB4,
YPEL4, NCCRP1, KCNB2, TNFRSF1A, FLT1, XCR1, MEA1, PDE5A, FYTTD1, PPP6R3, TOM1L1, MTA3, ANKUB1, PFN1, ORC3, POLR1F, C5AR1, HES7, WDFY4, CLTRN, JDP2, H3C8, RCN2, PNCK, MAP1LC3A,
RPL23, GRK2, ETFA, CBLN4, SLC6A9, TTLL8, TAAR2, CD207, PLA2G7, RUSF1, PBXIP1, PLD1, THY1, ARMCX2, ZFYVE26, RHOA, DGKQ, PSMA5, RBFOX2, PCDHB2, NREP, GHR, DNM1L, LAMP1, USP10,
ZFP57, ANKRD24, TCAF1, PPFIBP2, SEMA3D, FAM174A, TRPV4, HDAC3, MARS1, JAK3, RALGPS1, CDAN1, ZP2, CDK14, CCT6A, TRMT112, CEP72, TOLLIP, TECR, CDC16, TMEM190, CHST6, ZNF395, PHLPP2, ACSL1,
BTF3L4, HOXD4, CCT2, ZPBP, PREB, EHD3, SLC15A4
